# CHD7 (chromodomain helicase DNA binding protein 7) (part 6 of 6)

Organism: Homo sapiens
Source: GTRD 20.06
Method: at least one ChIP-seq meta-cluster of the factor in the promoter, -1000 to +100 bp from the transcription start site

Bound genes, continued:
LINC02971, AL138767.2, PRH1, AL391069.3, IRAK3, ACTR3C, ENSG00000279881, PRDM8, LOC101928335, UBA52, SMOX, NSA2, MIR210HG, SLC1A5, LRP11, DNAJC24, CCDC25, RNU6-268P, SMCHD1, ENSG00000267269, ZNF285, AP001269.4, RGS6, HUS1, ENSG00000279908,
AC008705.2, DUSP13B, USO1, ENSG00000230990, SERPINE2, CDK17, HNRNPR, CCNT1, GFI1B, AC022511.1, ENSG00000273674, ZBTB39, RNU6-826P, ADCY6, DACT3, TNFRSF11B, MTBP, AL592494.2, UBE2E2, LINC02777, SCAND3, HID1-AS1, CRCP, CAPN5, MIR9-1HG,
AC113418.1, GTF2F1, MIR3918, WHAMMP4, LSM1P2, KIF14, NOP56, MIS18BP1, SLC4A5, TRADD, ENSG00000225715, MUC6, LCAT, ZNF92, SARAF, TFEC, SH3RF1, FRS2, PSD3-AS1, CFAP298-TCP10L, KATNBL1P5, ENSG00000244479, RWDD3, AL021878.2, GGH,
LINC00877, SPRY4, ENSG00000259786, UBE2L6, AC095057.3, RNF141, LINC01558, WDR49, ZNF606-AS1, VSIG10, STXBP1, ENSG00000235354, RAB23, LINC02458, ST6GALNAC3, ANKRD31, FAM78A, DNAJC27-AS1, AC021188.1, GNAQ, FKBP10, CDC37, ENSG00000228801, MAGOH, SLC29A2,
ZNF343, BCRP4, CTBP1-DT, OTX1, SHROOM2, DEF6, AC005256.1, S100A1, RPL6, AC011731.1, ENSG00000271119, CADM2, ENSG00000235522, SLC30A6, ATF5, FAAH, ATXN2, LINC02395, CCDC40, ADGRL1-AS1, ENSG00000244619, RAPGEF3, KANK4, ENSG00000257060, PRKCH,
FXYD2, CELF5, CFAP97, WDR77, LHX1-DT, MIR142HG, RAMP2, LINC01728, ZFTRAF1, ENSG00000267375, AP003385.3, RNU6-323P, LINC00484, FAM111A-DT, PNPLA3, BRD3OS, RAB27B, CFAP99, H2BC5, EIF5, XPOT, DNAI3, INKA2, ROPN1L, ZNHIT1,
GCSAML, PTK7, RNU6ATAC32P, TMC6, MIX23, ENSG00000277119, RNF126, CENPA, IKBKB, ZBTB44-DT, ENSG00000231933, SIK2, HAGH, FLVCR1, OGG1, ATP2C1, ENSG00000273272, LOC107987282, DDX3Y, AKAP4, TRIM26, UBAC2, ENSG00000267334, ENSG00000275693, RGS22,
LINC00665, AMDHD1, ENSG00000224277, ESYT2, FHAD1, DHX40, MORF4L1, RRP1, DIPK1B, FAR1, CPEB2-DT, ADAMTS6, SLC16A5, GATC, CPSF4L, FAM13A, PACC1, PPM1K, RNU7-134P, ENSG00000227248, ENSG00000239539, PCDH7, MAP2K6, RBMX, APOA1,
RNA5SP442, INTS14, CLN6, GAPDHP50, RNU11, HSPA9, LINC01497, LRP3, ENSG00000233797, PSMB5, MIR2052, MUTYH, CEP95, ARMC10, VPS37C, AC021549.1, TAF6, CDH12, LIPA, CASZ1, DUSP4, TNFSF12, MS4A8, GUCY1A1, ENSG00000185168,
CDH8, FBXW7, SPOCK2, POGLUT1, ENSG00000228681, RNU1-38P, PPP4R1, MIR7-3, PLAGL1, HBP1, ENSG00000272162, KIF17, HSF2BP, ADAMTS9-AS1, TRNT1, PYGB, ARHGEF2-AS1, AXDND1, ENSG00000236333, LOC124909401, AL137856.1, ENSG00000223635, AC090692.1, ATOH8, NRN1,
SH3BGRL3, UBE3B, SH3BP1, AF279873.3, RNU6-1300P, ERP27, ENSG00000259023, IL23A, HEXIM1, MTMR9, LINC00922, ENSG00000217527, NOL11, AL162391.1, ETF1, GPAM, LAMB3, AC211433.2, MFSD1, RAPGEF2, IFT46, ENSG00000233255, AC002470.1, HECTD3, WDR86-AS1,
AC010163.1, MIR4289, TNKS, DDX19A-DT, SRP19, AP000786.1, POU6F1, ENSG00000274491, AC087623.2, AC239868.3, LOC102723834, GNG3, SF3B3, AC090236.2, AL136985.2, GINS3, PINLYP, SPR, ABRACL, NSMCE1-DT, MIR130AHG, AC005920.1, IGSF22, METAP2, INAVA,
ATP8A2, ENSG00000254314, PIANP, IP6K2, AC005999.1, ENSG00000262294, NXF1, MPND, CLASP1, CEP85L, SP110, ZNF219, PHACTR4, ENSG00000279879, PMEL, MAP1LC3B, LACTB, ENSG00000278980, CBX2, ENSG00000235510, EEF1AKMT1, SYMPK, AL356489.2, SOX6, LINC00602,
PHLDB1, NCKIPSD, MICA, MIR6503, IGF2R, ENSG00000225760, HNRNPA0, PDE4C, BCHE, ENSG00000283342, PPM1K-DT, GMPS, AMOTL1, GPS2, AC010319.3, CLCN2, TRIM29, ANKIB1, FRY, KCTD14, ENSG00000260281, LINC00639, TMEM64, ENSG00000279019, UGT1A6,
ENSG00000259130, TIAM2, ENSG00000146147, AC025754.1, FHAD1-AS1, FAM20A, LINC00645, NPY5R, ZNF474, ENSG00000260302, ATP6V0A4, MRPS27, CPS1, AC005383.1, ZNF215, AC007349.1, CCDC148, ACTG1, PARP6, ARL6IP5, TMEM214, STEAP3, LXN, SEC14L1, BAG6,
HDAC4, STMN1, ENSG00000249423, APC, P4HA3, ENSG00000259280, HOXB6, ENSG00000269921, TMEM44, UGGT2, SNX30-DT, KMT5C, ENSG00000269019, MARCKSL1, TAS2R2, ENSG00000233304, F13A1, AC105094.2, AC011510.1, ARFGAP2, SLC24A1, AL355526.1, PLEKHG5, KDSR, NOXO1,
ENSG00000250538, RPL6P30, THY1, EPHX4, RN7SL297P, FAM111B, MOB1B, ICE2P2, QTRT2, MED28, DEDD2, AC066612.2, RNF220, GEM, USP33, RANGRF, AC135050.5, GGT7, MAPK8IP1P1, TRIDDENT, ZNF438, LOC101929269, LINC01778, AL445430.2, CFAP100,
METTL14-DT, ENSG00000271889, SMC2, BCAS3, ADAMTS10, CCDC159, PNPT1, PAXIP1, PROX1, PDLIM7, NECAP1, TRIM7, RLBP1, AJ009632.2, SERTAD2, SELENOF, GABRD, RPL35P1, SLC44A2, GRAMD2A, MARK1, CSF1R, ENSG00000275406, PRAF2, CRABP2,
LOC101927702, MIR219A2HG, NAA40, CZIB-DT, ENSG00000258689, AL121759.2, AC027031.2, AC013565.3, LINC01111, ENSG00000229672, ENSG00000230515, AC105271.1, KXD1, ENSG00000215905, ETS1, LRRC34, TINAGL1, RMDN3, ENSG00000235586, ENSG00000265799, PELI1, CDK5RAP1, ISOC2, ENSG00000275634, CAMLG,
TRBVB, PLCXD2, ENSG00000248587, RORB, KIF18B, RPL13AP26, LOC124909496, AL162724.1, LAMTOR5, ENSG00000245112, SCAMP1, ENSG00000238266, IRS2, LBR, BBS12, ANKRA2, CPQ, MOB3C, LINC01503, ENSG00000240429, MIR200CHG, SNORD83B, LOC105374780, IRS4, SIM1,
OGT, GNAT1, ENSG00000253582, GRIN2B, LOC124906345, GPBAR1, ENSG00000243621, LOC100421646, ENSG00000283295, LINC02906, ENSG00000235888, ARPC5L, DSN1, CFL2, OAZ2, PNCK, AC006449.6, CCDC83, LRRC8C, TBC1D8, LINC02944, VCPKMT, ENSG00000234663, CPEB3, PTGS1,
APIP, GNL3, LOC100129434, ARID2, FLNC, RPS6KC1, EMILIN2, CYP2R1, TSLP, HSPB7, UBE3C, MIR519D, ENSG00000261717, PCDH10, ENSG00000254811, UHMK1, MIR638, WDR24, BLTP1, DDR2, NASP, PPIA, SLC25A10, CA11, UCN2,
ENSG00000245750, YAE1-DT, LTBP3, AC010333.3, LRRK2, LIMD2, AC006483.2, AL669970.2, VSNL1, ENSG00000279363, NUSAP1, LRRC36, VPS25, FAM220A, GNL2, AC018358.1, ZNF862, NME1-NME2, ENSG00000279227, MAEA, ENSG00000252296, AC027807.2, LARP1, TANK, ENSG00000186301,
AL162311.3, AP001267.4, ENSG00000227934, UBA2, SRCAP-AS1, FASN, ANGPTL2, LINC02723, AL033381.2, RAB39B, AL121761.1, ORMDL3, ULBP3, PACS1, COPG1, AL160291.1, FREM1, ACOT11, AL121985.1, ZNF398, SLC26A6, OGFR-AS1, GREM2, MBL1P, ENSG00000214288,
ENSG00000233333, SMIM12, C1QTNF12, ORC2, TFG, DNAJA2, TP53I11, KDSR-DT, ARK2C, ENSG00000280053, ENSG00000272476, TRPM1, KLKB1, CYB561, RPS19BP1, RNF227, GLI2, PDIA5, CTAGE1, RPL24, RNU7-124P, ENSG00000279068, SLC25A26, OSBPL11, ENSG00000250645,
HSPA14, AC090679.2, LOXL4, TMEM200A, AL162231.2, NCAM2, FAUP4, TUT1, MIR3914-1, UQCC5, ENSG00000264860, ASB1, NES, ENSG00000228485, ENSG00000264589, DACT2, TRIM23, CXCL3, VSTM2A, ENSG00000261574, GUF1, ZNF555, KLHL34, AC079384.1, AL158801.3,
CARD8-AS1, CCDC88C, AL049796.1, MAP7, GORASP2, AC121761.2, ABTB3, RBPJ, VEGFC, ENSG00000280537, TTC21A, ENSG00000213036, DNMT1, AQP3, ENSG00000280734, LINC01886, BANF1, AL391095.1, EHMT2, ST7L, SRC, AL683887.1, FOXP4-AS1, ENSG00000274430, VEGFA,
NXN, FAM120B, XYLB, NEUROG1, RNU5E-1, LCDR, BBS5, GLIPR1, RIOK2, RN7SL446P, AC009119.2, KHSRP, CDH18, KCNIP1, B4GAT1-DT, ENSG00000230138, ADK, B3GALNT1, LINC01010, GMPR, TLL2, ENSG00000228432, SUGT1P4-STRA6LP-CCDC180, MTMR11, RAB31,
LTBP4, ENSG00000228532, SEC61G, LINC01609, LARP6, ENSG00000264971, ZNF649, ENSG00000225779, TUBG2, CYB5R4, ECHS1, KIF15, PLPPR3, PRSS12, TRIM71, NEDD4, MICAL1, CLDN18, TENM4, FOLR1, PACSIN2, ENSG00000251137, SPRY1, STX1A, CAMKK2,
MYCBP2, SNX19, MEIS3P2, ENSG00000261056, CCDC57, ENSG00000281162, YWHAB, AC013553.4, PDZD9, RBM12B, PRPSAP1, NFIX, AC099550.1, SGK3, SDHAF1, PRAG1, KCNJ10, NHS, ALKBH3-AS1, LRRD1, INF2, TMEM123, MIR4521, KEL, LINC02293,
FAM120AOS, DUOX1, LY6K, FAF1, SCAMP3, SMPD1, LYRM4, AC011333.1, WDR62, ANO6, TRAV38-1, ENSG00000230929, C22orf15, DUX4L17, TYK2, CCNB1IP1, DVL2, ENSG00000263300, HTR1F, MAP2K1, ENSG00000233643, ST7-AS2, ENSG00000259347, ZNF879, PODNL1,
CCNE2, LOC124904686, CRIM1, AC004232.1, AC007881.3, RBAK-RBAKDN, ATP13A2, CDH11, STK38, FNDC3A, ZBTB21, ENSG00000238041, RPL31P25, SLC22A11, OR10J6P, MTA1-DT, RPS6KA5, UCKL1, TIGIT, ITIH2, AC093117.1, DERL1, FKBP14, ENSG00000267472, CECR3,
ENSG00000283430, FDX1, CYP11A1, SMIM36, VPS37B, AC007223.1, IGF1R, FIZ1, ENSG00000245552, AL137027.1, UTP15, IBSP, PPP3CA, RBM12B-DT, AC092265.1, AL138966.2, CDYL, LHX4, AL022315.1, GXYLT1, ENSG00000256514, MINDY4, DEPDC1, FBP1, LOC124903574,
ENSG00000231441, DEUP1, LINC01366, COLGALT1, TIAL1, FAM24B, SH2B1, CDR2, PICART1, ABCC9, EFHC1, NEUROD1, VKORC1L1, RNMT, CDHR5, TRIM9, NSFL1C, SYNCRIP, AP001266.1, ENSG00000247570, YARS1, GGA3, CHCT1, AC122719.2, AC024132.1,
HEATR5A, IGFBP3, AL139021.1, PI16, NAPA, TBC1D14, AC010907.1, ERCC6L2-AS1, BDKRB2, VIPR1, BET1, CAND2, AC084262.1, CCDC38, KIF2C, ISLR2, CRIP2, AC242426.3, CARM1, YIF1B, ZNF594, HOXC9, ARSB, AC068790.6, LINC01260,
NIPAL4, ABI2, NKAP, EID1, CTXN3, LINC01852, ENSG00000115239, INSYN2B, ENSG00000229388, LPAR1, ENSG00000268205, FOXA2, PALS2, PDE2A, MIR548J, TAF1B, TMEM38B, STT3B, RNU5E-6P, SNPH, ENSG00000271335, PLEKHM3, ENSG00000249006, SHROOM3, AC021594.2,
KIF25, ENSG00000279043, SYT14, TRIOBP, ENSG00000277718, ENSG00000234282, KCNIP1-OT1, ZNF446, CXCL12, PLEK2, PLPP3, RNF32-DT, LOC105369306, KCNS2, PLBD2, AC079352.1, XIAP, NUP153, DOK2, CITED4, DRD2, TBC1D4, NR2F2-AS1, EDC4, NUCB2,
AC073389.1, PEBP4, LINC03234, AC135178.4, ENSG00000246100, ENSG00000270532, ENSG00000250377, R3HCC1, ACAN, MIR3939, LOC124905134, ANO2, AC069213.1, ARHGEF4, FLT3LG, ERMN, AC068790.2, NCS1, NEFM, NSMCE4A, CISD1, LINC03053, AC016831.1, MIR4530, DYNC1LI1,
AC092807.2, GJC1, ADAM19, THAP6, BHLHE40, DKFZP434A062, SLC29A4, BCL2L2, EHHADH, POMK, AC006511.4, SUSD1, WNT7B, WLS, DCTN6-DT, H1-9P, ENSG00000253552, ATL3, AC026585.1, RPS7P3, LARGE1, ENSG00000272172, CYSLTR2, SNX10, CCNG2,
AXIN2, RAB30-DT, MIR141, AC006026.3, SNHG5, PRKACA, ABCF2P1, SH3YL1, YAF2, CXCL1, FLRT2-AS1, ENSG00000223734, ENSG00000219702, BPNT1, EXTL3-AS1, NUMA1, PCGF3, AC005586.2, ENSG00000270691, PAPSS2, NDFIP2-AS1, MIR320A, PLAA, ENSG00000283156, ATXN1,
ENSG00000274606, TCEANC, BST2, SBNO1, NLGN1, ENSG00000204055, CREBBP, ENSG00000251438, DGUOK, PLA2G4C, RP9P, P2RX7, PRKAR2A-AS1, LINC02633, MAP1B, EIF4G1, H4C16, TTYH1, TMPO-AS1, KALRN, MBOAT7, HOXA10-AS, AC009486.1, C1QTNF2, KDELR2,
GCA, SNAPC3, AC135050.1, ENSG00000278863, CBX3, TRIM6, MEOX1, AP000432.1, ENSG00000244167, SLC17A8, ZNF385C, RPL12, SPDYE4, WDR41, RAB3A, CALML3, ATRAID, CHI3L2, ABCE1, AC107884.2, MIR3621, POLR2LP1, RER1, EIF4E2, OVOL1-AS1,
SNAP23, COX20, ALDH7A1, KANK1, FAM131A, ENSG00000236491, AC068134.2, SLC5A11, SLPI, GRIA4, AOPEP, RNU6-444P, LOC100533631, RPSAP11, MIR4780, CFAP95, AC084871.1, ARL2BP, LINC01968, BCL9L, AC239800.2, SNORA80B, AL139288.1, NECAB2, ENSG00000249112,
SRFBP1, SKAP2, ALDH3B2, UNC13C, ANKRD45, RSRP1, SNAI1, MAP2K5, VWC2L, PKIA, A2MP1, AGMAT, RPS8, ATL2, CDC42EP2, SOS2, AC008608.2, AC004691.1, MIR3199-1, AC103809.1, CLTC, CLEC3B, NPS, RN7SL2, AP1AR,
ENSG00000279884, LOC284798, RDUR, ENSG00000251521, ZMAT3, DQX1, TRAJ47, ACADM, NAIF1, DDX54, ENSG00000229723, LMF1-AS1, ENSG00000243686, GDPD4, AL137060.3, PIK3CA, HTR2A, ERI2, KCNC3, PCK2, TSC22D4, RANBP2, POFUT3, THADA, MLEC,
ITGA3, CASP8, HPN, OST4, GCC2, YBEY, ENSG00000223012, PSMB8, RHOD, PTPRG-AS1, RNU4-67P, LINC00892, HYAL4, WNT10B, ZNF391, AL031773.1, LMO4, LINC03146, KCNN4, IARS1, ENSG00000272917, GPBP1, PRIM2, PITX1, GABRP,
MEGF6, ARID1B, GEMIN7, ENSG00000145075, MRTFB, VSTM2L, SCN1A, LOC124902629, ARID3B, RELT, S100A4, RASSF3, MEIOC, AL008733.1, BSN, POLR2H, PRMT8, POLR1B, NAV2-AS4, ZNF213-AS1, RFX7, MIR302CHG, LOC124900217, PTPRG, SPHK2,
DIPK2A, LOC124900346, ENSG00000255663, ENSG00000261487, AGPAT3, AL450267.1, DNAJC28, AL353708.3, TMEM183A, CEP120, LOC124902888, TIMM17A, HNRNPD, MIR6811, WDR12, OLIG3, KCNIP3, ENSG00000250309, TNIP3, UBXN7, ENSG00000196295, COX7A2L, HELQ, RPL3, NSUN5,
MT-CYB, ARB2A, GCSIR, SNUPN, PRR15, ENSG00000204529, ENSG00000276678, LINC01280, MRPS24, ZNF785, PLXND1, SLC4A8, BTNL2, ENSG00000229751, APOA4, TFDP1, COA8, KRTCAP2, NELL2, FIRRM, OSBPL6, CLVS1, LZTR1, GSTCD, TBL2,
RNA5SP152, ENSG00000250900, CKM, MIR512-2, BOD1, IL1A, NKIRAS1, EPC1, GDF7, CAMSAP3, AC007996.1, LINC02774, RNU6-1039P, ARL6IP4, PPARD, PPP1R13L, RFC4, LINC01414, SPINT3, AC110285.2, UHRF1, SCNN1A, ENSG00000280367, AL050403.2, HDAC3,
ENSG00000217135, EPCIP-AS1, AC106789.1, RRP1B, MDK, HMCN1, AC113608.2, RNU1-133P, VKORC1, FGF7, MAMSTR, ST6GALNAC2, AIG1, ENSG00000250602, PDGFRA, SHC3, RN7SL280P, AC104393.1, C2CD3, NAV2, FECH, AC139149.1, ENSG00000215452, DYRK3-AS1, SETDB1,
LINC00229, MGA, POLE3, PKD2, ENSG00000253380, AC027237.4, RNU6-430P, DOK6, ENSG00000233247, TAF1A-AS1, LINC01902, RHBDL3, LINC02958, DAB1-AS1, ATP6V1C2, ZNF217, ENSG00000262481, OTUD7A, PEAK3, BCAP29, PARP2, DRC7, RASSF6, GAS6-DT, TATDN1,
DDX19B, BICRA, PIGO-AS1, PKDCC, RUNX1T1, ENSG00000270612, SNORA16A, IPCEF1, PREP, FHIP2A, THBS3, AL359764.1, PTPRO, BSCL2, ENSG00000253438, BSPRY, ENSG00000280321, GSC, AC004920.1, USP37, BLM, SCAND1, CHD4, MMS19, LANCL2,
TMEM212, ENSG00000258691, CHCHD2, BBS10, ZNF674-AS1, RNA5SP451, DESI2, PROM2, TAMALIN, UNC13D, TMSB4X, NEMF, MALAT1, TUBG1, LDHB, MIR577, RNU6-653P, ENSG00000254367, ALB, MTPAP, NDUFAB1, ENSG00000213228, AC092994.1, DPYD, LOC101927269,
PIAS2, GAPDHP53, MIR5588, ZNF33B, ENSG00000223745, OR5H5P, HLX-AS1, ENSG00000221406, KCNE3, RNU6ATAC31P, DDX60, ENSG00000248222, DPH1, FUT9, SLC16A3, GIPC3, ZFAND2B, NR0B1, RNU6-103P, ZMIZ1, AC021506.1, MIR4513, RARB, ENSG00000270694, MIR4487,
TMEM119, PRKAB1-AS1, MED15, RNU4ATAC, AC010223.1, PPP1R11P2, OGA, PCDHGB9P, H2AC6, AC097658.2, JMJD7, TAF13, UAP1L1, AL357314.1, SLC26A1, HSPB6, TSPAN14, AL033504.1, TPP2, ASGR2, CDC23, ENSG00000270549, OBI1-AS1, GRIA2, WASL,
LRRC42, CHST1, ZNF135, ARTN, AL355102.3, GALNT12, TRAPPC10, ACTA1, TILRLS, DIAPH1-AS1, DIP2C-AS1, EEF1A1P25, XXYLT1, ENSG00000255065, DMP1-AS1, DHX58, ALG10, ATP5PF, FANCL, ANKRD17, KMT2B, ITGB7, EYS, SZRD1, FAHD2A,
LONRF1, AC097535.1, CLNS1A, LSM2, ENSG00000231424, KCNA6, ENSG00000278966, AL139240.1, TLR6, PBLD, BICRA-AS2, GTF3C4, CSNK1G2, FLVCR2, ZNF165, ZNF114, JPH2, HMX3, IGKC, PIK3R5, LCK, GDNF, MYO1A, M6PR, DOP1A,
LINC02875, RNU6-621P, DNAJC2, VPS51P18, THEM6, ENSG00000258752, SLC48A1, PTCD2, PPP1R13B-DT, TSPAN19, HGFAC, ENSG00000279063, ENSG00000224418, LOC124903420, BABAM2-AS2, ENSG00000238290, TLR3, EPPK1, FIS1, FLJ16779, CDADC1, RPL21P112, RFX1, MICU2, NFE2L1,
AGPAT4, EIF1AD, SNTG2, ZNF331, TMEM37, AP001453.2, DNM1L, DOCK7-DT, RAB4B, ZBED11, ENSG00000231207, FGF9, LSINCT5, ENSG00000260459, ACBD7, AC110716.1, AL158207.2, ADCY9, ENSG00000276141, ENSG00000234001, LOC124904411, ENSG00000273129, SCN4A, ENSG00000279340, HHEX,
ENSG00000263682, TM6SF1, C19orf25, ENSG00000232701, SFTA2, ENSG00000253395, CTSH, ZNF614, MOB3A, PHKG2, MTCO1P45, P2RX6, ENSG00000267173, C11orf58, UPF3A, DPP10-AS1, ENSG00000234502, RPN2, VPS51, ENSG00000237836, LINC02576, ATP10A, ENSG00000272894, LOC101929609, DTD1,
BCR, AC015795.1, CUTA, ARF4, ZFC3H1, NCBP1, SFTA3, AC097358.2, D21S2088E, MIR3173, ATIC, EEF1A1P23, ENSG00000249519, ZNF181, RMP24, TSSC4, ANAPC5, AL591222.1, GPR26, TRIO, SNORD36B, AK9, NUP133, AC119427.1, LOC105372753,
NDUFS2, HMGB1P50, FBN2, MSI1, FAM20C, SLC2A4, AC078929.1, AVPR1B, ENSG00000272752, AC073046.1, IFT74-AS1, LHX9, LRRN2, SLC33A2, LRATD1, ENSG00000228643, AL512306.3, BUD13-DT, PRDM9, IGF2, USH1G, LINC01348, SNHG32, DACT3-AS1, ZNF704,
KIAA0040, ADAMTS9-AS2, DENND2A, UBE2Q2, AC243773.2, ENSG00000282682, FZD2, MIR548F2, SFRP5, LOC100422519, LTF, C5orf63, ITIH6, LINC02506, PRIMPOL, EIF4BP8, G2E3, PPIH, AL139120.1, AC068831.6, BCL7C, SPINT2, ZNF292, AL118556.1, EPB41L4A,
ENSG00000253677, ENSG00000236200, SYNPO2, AC023481.1, BBOX1-AS1, CTAGE7P, DAPK2, CEP170, LEF1-AS1, KLHL27, UQCC1, ITGA7, ENSG00000244513, YME1L1, CABP2, ENSG00000230201, AC027343.1, SECISBP2, ZSWIM5, AC079414.1, NEXN, SOX9-AS1, LRIG3, AC004975.2, AC103591.3,
MKLN1, ENSG00000224467, ENSG00000260742, NALT1, CPB1, DTL, WDR82, UBE2V1P4, KIF16B, AC022498.1, NLGN1-AS1, ENSG00000272741, HACD3, ATP11A, IGLCOR22-2, ENSG00000274317, VPS13C, L3MBTL4, RIBC1, WWP1, TLE1-DT, PCNX1, MRPS33, ENSG00000277112, GSTM2,
LINC01614, ENSG00000250103, AC069209.1, LOC100506869, CSTF3-DT, AC108134.3, TBPL1, HNRNPF, ZC3H11A, MIR5087, SORL1, CEBPA, AC003009.1, ENSG00000253991, FAM181A-AS1, SSPN-AS1, EZR, DSC3, AC023632.6, LL0XNC01-250H12.3, ENSG00000226229, LINC01885, VTN, CENPK, SSNA1,
AC004241.4, AGK, ENSG00000227835, INPP5D, PANO1, SAP30BP, ENSG00000116957, STX8, SLC6A14, LOC124903418, PDCD1LG2, FADS3, ENSG00000214853, NEURL4, SYT16, AL731555.1, SPAG8, PPP3CB-AS1, PAAF1, C1RL, UBE2G1, LRRC1-DT, RNF24, LOC124900275, PJVK,
ABHD1, ATP6V1G2-DDX39B, MAPKAPK3, SEC31A, AURKB, ZNF48, ITGB8, AC004771.3, AC126696.1, SYAP1, KAZALD1, ENSG00000244510, AC100793.2, PIEZO2, ENSG00000257839, THAP7-AS1, ENSG00000249738, CTNND1, NEURL2, ENSG00000245526, ARHGAP33, ENSG00000224579, SNHG8, PLTP, ENSG00000259712,
PAIP1, CYP1A1, BZW1-AS1, CCDC93, ZCWPW1, ZNF608, ENSG00000233098, PHC2, TMEFF1, USP34, ENSG00000237609, LOC101928188, RPL23A, TNXB, IREB2, ENSG00000228683, ACAD10, SELPLG, AL450344.2, RANBP9, ARL4A, CCNG1, ZNF184, AL627171.1, RUNDC1,
NKD1, AC073912.2, DNAJC9-AS1, MMEL1, NOL7, AL157392.5, TLE4, CHD3, ERI3, MYO18B, AFAP1, ENSG00000226580, IRF7, ENSG00000233396, RPN1, GVQW3, AC018730.1, PPAT, USP41P, AC097713.1, LINC01625, PPP2R5E, EEPD1, CHRM1-AS1, NKD2,
ENSG00000250407, ECT2, MIR3622B, F11R, GK5, ENSG00000270228, ST18-AS3, SNORD95, LINC02872, AC096649.1, HOXB-AS3, GLTPD2, HAX1, RPL23AP79, SBK1, GRHPR, AC068025.1, HCFC2, ASB9, LINC02739, GRWD1, SMNDC1, CSNK2B, TAB1, HNRNPA3P8,
GABBR1, TSPAN5, AL353651.1, NECTIN3, TUBGCP3, PKNOX2, RN7SL677P, DYRK1B, AC004080.2, SMCO4, BX284668.6, KCNAB3, MNT, AC117386.2, LYL1, ZNF445, SETD6, PXN-AS1, PAG1, PARP4, AZIN1, RPL13AP27, ALOX15P2, CEP128, EVC,
PDCD2, U2SURP, RESF1, RNU1-23P, AC008667.3, WDR74, COX5B, SEMG1, GPHA2, PKD1L2, ESRRA, ZEB2, NDUFB4P9, IMPA1, KCNJ2-AS1, FCSK, ZNF274, LINC03002, KCNJ13, ADSS1, TONSL, HBEGF, LINC01779, KLHL22, ENSG00000260156,
RNU6-889P, ANXA4, ZNF225-AS1, LIN37, RN7SL288P, RNU4-41P, ARF5, DLX3, LRRC59, LINC02843, PPM1N, DTX4, STARD13, ENSG00000259275, GREB1L, MYL12B, DBP, PPP1R14B, MIR4716, ZNF684, ENSG00000237126, TEKT2, ASH2L, JDP2, TAF3,
TMEM256, ENSG00000186047, LRRN4, U95743.1, ENSG00000179277, CEP126, TMPRSS5, TTC13, SYT3, RBFOX1, CCDC183-AS1, PPP2R3A, AC025766.1, Z83851.1, NEK2, NIBAN2, GID8, ZNF561-AS1, KLC3, CACNB1, RHBDL1, TMA16, TP53INP1, PACRG, GPR157,
ENSG00000233200, LDLR, ELOB, ENSG00000235339, NEU4, MAP3K12, OCRL, CSMD3, AC005759.1, ATAD1, AC009686.1, MAP3K14, PRR5L, MAP1A, LYPLAL1, DNAJC25, DISP2, MIR4252, ENSG00000232185, AL132655.3, ENSG00000267278, ARL13B, CDH10, RILPL1, RALGAPA1,
MPC2, PTMA, ADCY10P1, ENSG00000267699, ENSG00000278860, NEMP2-DT, ENSG00000226419, LRRC1, GSAP, CABP1, ENSG00000243501, ENSG00000267322, MSGN1, LOC105375589, AL358115.1, ISG15, NPC1, VHRT, CFAP20DC, ECI1, AC007601.2, OSBPL7, NEUROD4, KLHL6, APP,
KCNC4-DT, RNF139-DT, IFT140, TRIM36, COL6A1, AL356309.2, MYT1L, LINC00707, UBTF, TPR, ISYNA1, LOC105373496, ENSG00000196433, ZNF554, ENSG00000275646, U73169.1, DUSP22, ATP1A1, KCNC4, FAM171B, PPP1R12A, ENSG00000258101, LOC124900291, NF2, RHOC,
LOC124900268, LOC105375888, ABCA10, MTG1, AKAP19, DNA2, LINC01531, RNY4, MOSMO, F2RL2, EXD1, BRICD5, C1GALT1C1L, CLN8, LINC01206, DPP6, DENND1B, PTK2B, SLC38A9, FKBP3, LINC01495, ENSG00000226239, TRAJ23, KATNAL2, COMMD7,
Z98749.1, PRKG1, ENSG00000228027, VPS53, ANGPTL1, RNU4-82P, AC012081.1, FAM162A, NUDT5, MIR4435-2, CDX1, JPH1, DLST, CYP4V2, AQP1, MIR106AHG, SARS1, FZD4, CUL5, ZNF878, KIAA2012, PRDM13, MIR3678, PPP2R1B, LRP10,
DARS1, AC092941.1, COPS7A, ACADSB, EBNA1BP2, PDE8A, CD58, CCDC160, RPL34P27, PDXDC1, PWWP3B, COMTD1, TRERF1, EIF3J-DT, BNIPL, TTC9-DT, HOMER3, CLIC1, ARHGEF25, SLU7, HTR3A, ENSG00000272053, PLPP1, HES1, AKAP12,
ENSG00000228056, PSTK, AC017053.1, COL5A2, ENSG00000216378, LOC105372710, ZNF280D, ENSG00000251675, CHMP7, AC005224.1, ENSG00000274823, ENSG00000234800, AC092941.2, CSNK2A2, ENSG00000255835, KPNA4, ENSG00000249360, CWF19L2, MMD, MAPK8, PYCR3, SPG11, SPAG16, GTF2IRD1P1, SAMD12,
ENSG00000197692, LGI2, UPP1, MAP3K10, PPP1R3D, ARHGEF1, ENSG00000256566, GOLGA7, MSANTD4, HLF, CALCA, ENSG00000267046, FBXO41, RPL18AP9, RALGDS, AGPS, MRM1, PCOLCE, DSE, SLC12A8, C9orf40, SUGT1P2, PRR11, FAM47E-STBD1, NRG3,
SERPIND1, PRPF31, AP001970.1, ZDHHC13, LINC01018, DDX11, ENSG00000261637, C3orf80, CCDC77, CCDC9B, AL160408.4, AC026202.2, SYNDIG1, TMPRSS13, MYCL, MIR4512, AC116036.2, PMEPA1, OPTC, RGMB-AS1, PHPT1, THAP3, ICA1L, ZSWIM2, SSR2,
ABHD14A, NHLRC3, C6orf47, ENDOG, ENSG00000214646, AL117336.1, LINC01775, NR2E3, F2RL1, FOSB, NORAD, SH2D6, DDX42, SSBP3, ENSG00000272438, ENSG00000254789, LINC01767, ZNF276-AS1, AC120024.1, IPO7, CCDC169, LINC01231, ENSG00000243193, HOXD12, CORO2A,
LRAT, SLC37A1, ANXA6, UBR5, IL40, AC245140.2, VPS13D, AC024909.1, PCYOX1, NTNG1, YAP1-DT, DKK4, TMEM41A, GPR101, RNASEH1-DT, PDK3, PPP1R1B, AL354811.1, MRPS18B, AC106873.1, FBXO7, EFNA1, ZAR1L, AC004466.2, ENSG00000226912,
ENSG00000233851, HS1BP3, AC090617.1, ENSG00000253120, PLCXD3, FAM204A, ENSG00000233937, ENTPD4, ANKRD13A, ENSG00000268869, OPRK1, DPPA2, MFAP1, PLK1, RBM47, IVNS1ABP, CFLAR, AC097487.1, PSMD14, CUL4B, COX15, LINC02920, EFHC2, SPTAN1, FRMD6,
TIMM50, CORO7, MZT2B, HOXC13-AS, ENSG00000259863, GUSBP1, MAP2K2, AC123595.2, ENSG00000159712, GGN, SERPINA12, GALNT8, ARSG, AC093911.1, WNT5A, SERINC4, MRPL51, FBXW8, LINC01563, TNNI2, ENSG00000254732, TLN2, RBMS3, AADACP1, PRPS1,
CNKSR3, P3H2-AS1, ENSG00000276784, MPLKIP, ENSG00000225672, ZFP64, NRF1, AC006249.1, ARIH2, CCNL2, C17orf100, LINC00581, IGF1, CXXC4, AVPR1B-DT, ENSG00000230021, ACTRT2, ENSG00000227862, AL133268.2, EPDR1, RSRC2, TMEM167B, ATP2B1, ENTREP3, BTG1,
RHBDD3, SUGCT, STX3, SLC17A7, ENSG00000238224, RNA5SP245, ENSG00000244245, MORN5, LINC02931, ABCA12, PRKCSH, PPIC, LINC00869, LHFPL6, ENSG00000271275, AP001412.1, ITGA1, ARID4B, AC133634.1, ERBB2, ZNF223, THBS1, SNAP91, PDF, FBXL17,
AC084211.1, PROSER3, LOC124901122, CAND1, SMPDL3A, MACC1, KDM1A, ABHD18, ENSG00000267110, PIGL, PLXNA2, ADM, AC093512.1, ID2-AS1, RPS18, TAFA1, DNAI4, RNA5SP60, ANP32AP1, ANAPC16, AP003174.1, SNURF, NF1, RASSF5, ENSG00000277524,
GPX7, AC127522.1, ENSG00000271187, CLDN1, VARS2, PAWR, DBT, TRIM47, LOC101929718, ENSG00000276398, AC100778.3, ZNF321P, MRC2, ENSG00000253105, ENSG00000176654, ENSG00000278952, LINC00513, CWC25, PSMG3, ZFP62, ENSG00000251682, SLC12A4, OXCT1, MRPL53, ZNHIT6,
IQGAP3, PRKRA, RUFY1, RPH3AL, CDH4, IRF9, RNF32, MTCH1, LOC124900192, ENSG00000268784, PARD3B, ENSG00000229539, ZNF696, ENSG00000278144, EPHX1, STIM2, AC103740.2, PDP1, LOC107985126, USP51, AC008507.2, PHF23, RHEB, P2RX5, UBALD2,
LINC01739, SIX2, ENSG00000203321, AC005597.1, ENSG00000260971, PDE4B, ADH4, ENSG00000258864, NYX, AP1B1, SOX15, ENSG00000237753, KIT, MIR548H1, RNA5SP22, E2F3, MAP3K20, TMEM14C, AL161757.5, TACR1, HHIP-AS1, STK11IP, RFX5-AS1, TMEM125, RPL30,
ENSG00000267333, COG7, ENSG00000232515, ENSG00000249776, AL132875.2, POP7, MUC20, SSR4, MMP26, YAE1, SOD1, ENSG00000271180, AC004771.4, CDK4, LCP2, SLC2A11, MAN2A2, AC011466.3, AC097372.1, PTGES2, GET4, TRIM61, MIR191, ATPAF1, UNC5D,
UNKL-AS1, CDC42EP1, ZBTB38, COG5, ST7-OT4, TTC27, AC010745.2, CYB5R2, XPNPEP1, AC105265.3, GIMAP4, TRMT10C, OLIG1, NDUFAF5, RNF170, CISTR, RAPGEF5, COQ7-DT, CALHM5, ENSG00000255330, JAG1, TTYH2, DCBLD2, METTL21A, LRRC24,
SLC14A1, RNU6-411P, ADD3, KLK2, ENSG00000253320, DNAJC18, LOC101928253, TPM4, AC023794.5, LOC101927825, RPLP0, IGSF8, PSAP, ELOVL2-AS1, PRDM1, ORMDL1, BLTP2, ENSG00000230731, CASQ1, ENSG00000225857, MTURN, AC009063.3, ENSG00000224027, ZNF75A, KCND3-AS1,
H2BC26, HCRTR1, ATP2B4, NR5A2, SEPTIN9-DT, MIR196A1, NUCLEOLIN, TBC1D2B, ENSG00000267001, RNA5SP146, TMEM217, ARPP19, NAB1, CDKL1, AF111169.2, ZNF121, NLRX1, SLC13A3, ENSG00000267980, RACGAP1, PABPC5, ENSG00000267452, TUBE1, AP001007.2, TNFRSF19,
ZNF440, FLAD1, ENSG00000257953, SLC49A4
